Gene set: nucleobase-containing compound catabolic process (GO:0034655)
Species: Saccharomyces cerevisiae
Database: YeastEnrichr library GO Biological Process 2018
Set type: genes annotated to a Gene Ontology biological process

Genes (16):
APA1, APA2, DBR1, DIS3, DSS1, HNT2, LCL3, MTR4, NUC1, RNH1, RNH202, RNH203, RNY1, SKI2, SSD1, SUV3
